Relations of Homo sapiens P2RY4 in curated interaction databases, through Pathway Commons

P2RY4 interacts with OPTN (IntAct) [PMID 32814053]; TMED2 (IntAct) [PMID 21219331].